telencephalic vesicle
Mus musculus (genes given as human orthologs), Harmonizome dataset Allen Brain Atlas Adult Mouse Brain Tissue Gene Expression Profiles

Set type: tissue
Association: gene-tissue associations by differential expression of gene across tissues
Measurement: gene expression by in situ hybridization

High expression (3):
- DLGAP1 (DLG associated protein 1)
- TNFAIP6 (TNF alpha induced protein 6)
- EOMES (eomesodermin)

Low expression (122):
- CABYR (calcium binding tyrosine phosphorylation regulated)
- SLC9B2 (solute carrier family 9 member B2)
- ILDR1 (immunoglobulin like domain containing receptor 1)
- HOXD10 (homeobox D10)
- SLC24A1 (solute carrier family 24 member 1)
- PTPN18 (protein tyrosine phosphatase non-receptor type 18)
- DNAI7 (dynein axonemal intermediate chain 7)
- RHBG (Rh family B glycoprotein)
- SLC26A1 (solute carrier family 26 member 1)
- PPP1R3A (protein phosphatase 1 regulatory subunit 3A)
- MYH7 (myosin heavy chain 7)
- ZNF384 (zinc finger protein 384)
- ZDHHC12 (zDHHC palmitoyltransferase 12)
- DSG3 (desmoglein 3)
- EPPIN-WFDC6 (EPPIN-WFDC6 readthrough)
- GNAT2 (G protein subunit alpha transducin 2)
- SLC6A18 (solute carrier family 6 member 18)
- MIS18BP1 (MIS18 binding protein 1)
- ABCA13 (ATP binding cassette subfamily A member 13)
- MSTO1 (misato mitochondrial distribution and morphology regulator 1)
- BPIFC (BPI fold containing family C)
- CEACAM1 (CEA cell adhesion molecule 1)
- POC1B (POC1 centriolar protein B)
- BIRC3 (baculoviral IAP repeat containing 3)
- TACR2 (tachykinin receptor 2)
- A1BG (alpha-1-B glycoprotein)
- SLC2A9 (solute carrier family 2 member 9)
- TAAR5 (trace amine associated receptor 5)
- BNIPL (BCL2 interacting protein like)
- GBX2 (gastrulation brain homeobox 2)
- PRPF4 (pre-mRNA splicing tri-snRNP complex factor PRPF4)
- NRF1 (nuclear respiratory factor 1)
- SLC67A1 (solute carrier family 67 member 1)
- GJD3 (gap junction protein delta 3)
- DAPL1 (death associated protein like 1)
- SAMD3 (sterile alpha motif domain containing 3)
- TBC1D25 (TBC1 domain family member 25)
- ELF4 (E74 like ETS transcription factor 4)
- FFAR2 (free fatty acid receptor 2)
- SLC8B1 (solute carrier family 8 member B1)
- RHCG (Rh family C glycoprotein)
- C14orf39 (chromosome 14 open reading frame 39)
- IRF6 (interferon regulatory factor 6)
- IL13RA2 (interleukin 13 receptor subunit alpha 2)
- STIL (STIL centriolar assembly protein)
- XPNPEP2 (X-prolyl aminopeptidase 2)
- IGSF23 (immunoglobulin superfamily member 23)
- GJD4 (gap junction protein delta 4)
- WDR72 (WD repeat domain 72)
- MAP3K10 (mitogen-activated protein kinase kinase kinase 10)
- CREBZF (CREB/ATF bZIP transcription factor)
- LRRC52 (leucine rich repeat containing 52)
- HDAC10 (histone deacetylase 10)
- TEKT4 (tektin 4)
- MLANA (melan-A)
- MEP1B (meprin A subunit beta)
- LY75 (lymphocyte antigen 75)
- PGLS (6-phosphogluconolactonase)
- LAD1 (ladinin 1)
- GPR55 (G protein-coupled receptor 55)
- RTEL1 (regulator of telomere elongation helicase 1)
- NRL (neural retina leucine zipper)
- PNMA3 (PNMA family member 3)
- CLEC4M (C-type lectin domain family 4 member M)
- NBR1 (NBR1 autophagy cargo receptor)
- KDELR2 (KDEL endoplasmic reticulum protein retention receptor 2)
- GGN (gametogenetin)
- NPB (neuropeptide B)
- ZNF394 (zinc finger protein 394)
- LY6G5B (lymphocyte antigen 6 family member G5B)
- CLCA4 (chloride channel accessory 4)
- RPL12 (ribosomal protein L12)
- OR4D5 (olfactory receptor family 4 subfamily D member 5)
- ITGAE (integrin subunit alpha E)
- IL18RAP (interleukin 18 receptor accessory protein)
- NXT2 (nuclear transport factor 2 like export factor 2)
- GP2 (glycoprotein 2)
- NR1H3 (nuclear receptor subfamily 1 group H member 3)
- ICAM1 (intercellular adhesion molecule 1)
- LRRC18 (leucine rich repeat containing 18)
- MYRF (myelin regulatory factor)
- SRPK3 (SRSF protein kinase 3)
- SLC22A15 (solute carrier family 22 member 15)
- BLOC1S4 (biogenesis of lysosomal organelles complex 1 subunit 4)
- EPHX3 (epoxide hydrolase 3)
- ANKRD65 (ankyrin repeat domain 65)
- GLDN (gliomedin)
- FAM217A (family with sequence similarity 217 member A)
- AIF1 (allograft inflammatory factor 1)
- GHRH (growth hormone releasing hormone)
- ZNF551 (zinc finger protein 551)
- DMRT3 (doublesex and mab-3 related transcription factor 3)
- MMP27 (matrix metallopeptidase 27)
- STK33 (serine/threonine kinase 33)
- CAST (calpastatin)
- AWAT1 (acyl-CoA wax alcohol acyltransferase 1)
- FLT3LG (fms related receptor tyrosine kinase 3 ligand)
- KLRD1 (killer cell lectin like receptor D1)
- TUBE1 (tubulin epsilon 1)
- HACD4 (3-hydroxyacyl-CoA dehydratase 4)
- PRPS1L1 (phosphoribosyl pyrophosphate synthetase 1 like 1)
- SNX22 (sorting nexin 22)
- OR4C3 (olfactory receptor family 4 subfamily C member 3)
- SPAST (spastin)
- MOB3A (MOB kinase activator 3A)
- CCDC169-SOHLH2 (CCDC169-SOHLH2 readthrough)
- DENND6A (DENN domain containing 6A)
- HIGD1A (HIG1 hypoxia inducible domain family member 1A)
- MYO15A (myosin XVA)
- ARL9 (ARF like GTPase 9)
- MBD5 (methyl-CpG binding domain protein 5)
- DPY19L2 (dpy-19 like 2)
- CORIN (corin, serine peptidase)
- CNOT6 (CCR4-NOT transcription complex subunit 6)
- PLA2G12A (phospholipase A2 group XIIA)
- SLC13A1 (solute carrier family 13 member 1)
- MZT1 (mitotic spindle organizing protein 1)
- ADAMTS3 (ADAM metallopeptidase with thrombospondin type 1 motif 3)
- OXT (oxytocin/neurophysin I prepropeptide)
- FNDC8 (fibronectin type III domain containing 8)
- IL33R (interleukin 33 receptor)
- BATF3 (basic leucine zipper ATF-like transcription factor 3)
